# exocrine pancreas development (GO:0031017)

Organism: Danio rerio
Source: FishEnrichr library GO Biological Process 2018
Set type: genes annotated to a Gene Ontology biological process

Genes (44):
apc, bhlha15, ddx46, dhps, dhrs9, dnmt1, dnmt3bb, ehmt2, epas1b, fgf24, hdac1, hhex, hoxc8a, isl1a, isl2a, isl2b, lnx2a, lnx2b, meis3, met, nol9, notch1a, nr5a2, nup54, nup62l,
pctp, pes1, polr3b, ppdpfa, ppdpfb, ptf1a, ptger2a, ptger4a, ptgs1, ptgs2a, rdh1, rpl3, sart3, sbds, smo, srp54, suv39h1a, trpm7, utp25
